Organism: Homo sapiens
Source: Harmonizome dataset DepMap CRISPR Gene Dependency
Set type: cell line
Association: gene-cell line associations by sensitivity of cell line to gene knockdown
Measurement: relative cell proliferation

Genes (192):
FLOT2, FIG4, SPDYE4, MTRR, VAC14, SQSTM1, MCTS1, FLOT1, CNOT4, COQ6, CCDC25, ZFAT, MTX2, CRTC3, PRAMEF11, ELF1, HTRA2, ATAD3B, CEP44, SLC5A3, CCDC77, ALAS1, TPK1, CLUH, GLS,
DELE1, ALAD, ANP32A, FOSL2, TOMM6, MTR, AGK, LIPT1, ZNF697, G6PD, COA4, OPA3, MIGA2, SPRING1, MTIF3, HCCS, MTCH2, NFE2L2, CLPB, WRAP73, PTGDR2, SBNO2, ATP2B1, KXD1, ZC3H4,
SUPT3H, DNAJC24, FARP1, FCHO2, EDRF1, TMC1, GCLC, SLC4A1, RFFL, ATAD3A, ELANE, KIF2A, PPCDC, MMACHC, PCDHGA7, ITPK1, HOXC12, ZBTB7B, ATAD1, TMEM25, KDM4A, NOSIP, PGP, JDP2, KATNIP,
THAP12, TGIF1, STEAP3, COG5, GRHL2, MICOS13, DCPS, TRAPPC2L, HNF1B, NMNAT3, CELF1, HADHA, CHCHD3, SQLE, ATP5MJ, TAPT1, SUPT7L, GNPNAT1, VEZF1, CYP4B1, CAB39, ATP7A, KMT2B, CCND3, UAP1,
SPINT1, FADD, NEK1, ANP32D, DMRTB1, PABIR1, HAX1, HIGD1B, TIMM17A, DET1, CNOT7, ARL8B, PXK, GOLGA6D, KIF21A, OR13C4, OR4S1, MED25, PTAR1, NPAS2, SMR3A, FOXM1, CLPP, PGM3, EPCIP,
COX8A, PLA2G12A, FOXB2, DMRTA2, MSI2, PSD2, C16orf54, PYY, GCSH, DGKG, VPS36, HMBS, SMYD5, AGPAT5, GOLT1B, SLC25A19, PTDSS1, ZNHIT1, NEFH, EXOC2, RBM12, PPCS, GLMN, PITRM1, CENPP,
NME6, MRPL52, NHLH2, NMNAT1, PPIH, PI4KB, LCE1B, LILRA5, ADAT2, TACR2, CST4, TMEM174, OR10A4, UXS1, TIMM8A, FAM234B, MTHFD1, COG6, DNAJC2, OR1C1, CFAP410, MATR3, EXOC7, DLD, GET4,
SLC7A5, DPH1, STXBP3, FH, SRRD, TRIM67, TRMT61A, DHODH, CALM2, RBIS, KCNA7, GJD3, LAMTOR1, MIMS1, GIMAP6, CTC1, ZNF878

Gene list: TFK1
Extrahepatic Cholangiocarcinoma cell line (Cancer Dependency Map)
Link: https://depmap.org/portal/cell_line/ACH-001673
